mmu-miR-344d-3p
Mus musculus, Enrichr library miRTarBase 2017

Set type: experimentally supported targets of a microRNA
Resource: http://mirtarbase.mbc.nctu.edu.tw/

Genes (146):
- Ep300 (E1A binding protein p300)
- Tmem100 (transmembrane protein 100)
- Fam151b (family with sequence similarity 151, member B)
- Ret (ret proto-oncogene)
- ZNF384
- Ceacam1 (CEA cell adhesion molecule 1)
- Lrrc71 (leucine rich repeat containing 71)
- Pten (phosphatase and tensin homolog)
- Rbms3 (RNA binding motif, single stranded interacting protein)
- Osbp2 (oxysterol binding protein 2)
- Tet2 (tet methylcytosine dioxygenase 2)
- Pfkl (phosphofructokinase, liver, B-type)
- Ranbp10 (RAN binding protein 10)
- Nup42 (nucleoporin 42)
- Tent5a (terminal nucleotidyltransferase 5A)
- Pou4f2 (POU domain, class 4, transcription factor 2)
- Ndnf (neuron-derived neurotrophic factor)
- C16ORF87
- Eif2s1 (eukaryotic translation initiation factor 2, subunit 1 alpha)
- Tex12 (testis expressed 12)
- Timp3 (tissue inhibitor of metalloproteinase 3)
- Gpc6 (glypican 6)
- Ppp6r1 (protein phosphatase 6, regulatory subunit 1)
- Pcsk5 (proprotein convertase subtilisin/kexin type 5)
- Sox11 (SRY (sex determining region Y)-box 11)
- Trak2 (trafficking protein, kinesin binding 2)
- UGT2B7
- Fgf16 (fibroblast growth factor 16)
- Nol7 (nucleolar protein 7)
- Usp6nl (USP6 N-terminal like)
- Shh (sonic hedgehog signaling molecule)
- Crebzf (CREB/ATF bZIP transcription factor)
- Syp (synaptophysin)
- Slitrk2 (SLIT and NTRK-like family, member 2)
- Cxxc5 (CXXC finger 5)
- Lrig2 (leucine-rich repeats and immunoglobulin-like domains 2)
- Has2 (hyaluronan synthase 2)
- Arl15 (ADP-ribosylation factor-like 15)
- Trpc7 (transient receptor potential cation channel, subfamily C, member 7)
- Golm2 (golgi membrane protein 2)
- Rnf166 (ring finger protein 166)
- Id2 (inhibitor of DNA binding 2)
- Olr1 (oxidized low density lipoprotein (lectin-like) receptor 1)
- Crp (C-reactive protein, pentraxin-related)
- Grhl3 (grainyhead like transcription factor 3)
- Tmem161b (transmembrane protein 161B)
- Hoxa11 (homeobox A11)
- Nck2 (non-catalytic region of tyrosine kinase adaptor protein 2)
- Etv3 (ets variant 3)
- Nfib (nuclear factor I/B)
- Zer1 (zyg-11 related, cell cycle regulator)
- Tead3 (TEA domain family member 3)
- Ism1 (isthmin 1, angiogenesis inhibitor)
- Slc12a8 (solute carrier family 12 (potassium/chloride transporters), member 8)
- Pcdhb16 (protocadherin beta 16)
- Fbxl20 (F-box and leucine-rich repeat protein 20)
- Nf2 (neurofibromin 2)
- Snx27 (sorting nexin family member 27)
- Synpr (synaptoporin)
- Nadsyn1 (NAD synthetase 1)
- Pcdh20 (protocadherin 20)
- Tfam (transcription factor A, mitochondrial)
- Zwint (ZW10 interactor)
- Hopx (HOP homeobox)
- Ccdc90b (coiled-coil domain containing 90B)
- Cacnb2 (calcium channel, voltage-dependent, beta 2 subunit)
- Dimt1 (DIM1 rRNA methyltransferase and ribosome maturation factor)
- Cbx3 (chromobox 3)
- Zbed6 (zinc finger, BED type containing 6)
- Ocrl (OCRL, inositol polyphosphate-5-phosphatase)
- Gpalpp1 (GPALPP motifs containing 1)
- Erc1 (ELKS/RAB6-interacting/CAST family member 1)
- Tbx4 (T-box 4)
- Trps1 (transcriptional repressor GATA binding 1)
- Mex3b (mex3 RNA binding family member B)
- Znrf1 (zinc and ring finger 1)
- Mpped2 (metallophosphoesterase domain containing 2)
- Plaur (plasminogen activator, urokinase receptor)
- Slc7a11 (solute carrier family 7 (cationic amino acid transporter, y+ system), member 11)
- Oga (O-GlcNAcase)
- Anln (anillin, actin binding protein)
- Runx1t1 (RUNX1 translocation partner 1)
- Ttc39b (tetratricopeptide repeat domain 39B)
- Ttc17 (tetratricopeptide repeat domain 17)
- Nln (neurolysin (metallopeptidase M3 family))
- Erlec1 (endoplasmic reticulum lectin 1)
- Elavl4 (ELAV like RNA binding protein 4)
- Zc3hav1l (zinc finger CCCH-type, antiviral 1-like)
- Ctxn3 (cortexin 3)
- Fzd1 (frizzled class receptor 1)
- Rufy2 (RUN and FYVE domain-containing 2)
- Larp1 (La ribonucleoprotein 1, translational regulator)
- Slc8a1 (solute carrier family 8 (sodium/calcium exchanger), member 1)
- Smurf2 (SMAD specific E3 ubiquitin protein ligase 2)
- Igfbp3 (insulin-like growth factor binding protein 3)
- ZNF644
- Wwtr1 (WW domain containing transcription regulator 1)
- Zfp148 (zinc finger protein 148)
- Acbd5 (acyl-Coenzyme A binding domain containing 5)
- Ntrk3 (neurotrophic tyrosine kinase, receptor, type 3)
- Slc35a1 (solute carrier family 35 (CMP-sialic acid transporter), member 1)
- Mllt3 (myeloid/lymphoid or mixed-lineage leukemia; translocated to, 3)
- H1f3 (H1.3 linker histone, cluster member)
- Pkib (protein kinase inhibitor beta, cAMP dependent, testis specific)
- Hexim1 (hexamethylene bis-acetamide inducible 1)
- Plxnc1 (plexin C1)
- L3mbtl4 (L3MBTL4 histone methyl-lysine binding protein)
- Fzd5 (frizzled class receptor 5)
- Pm20d2 (peptidase M20 domain containing 2)
- Rccd1 (RCC1 domain containing 1)
- Rragb (Ras-related GTP binding B)
- Zmynd8 (zinc finger, MYND-type containing 8)
- Sri (sorcin)
- Rasal2 (RAS protein activator like 2)
- Zfand5 (zinc finger, AN1-type domain 5)
- Prrx1 (paired related homeobox 1)
- Dlx3 (distal-less homeobox 3)
- Rassf5 (Ras association (RalGDS/AF-6) domain family member 5)
- Cd69 (CD69 antigen)
- Nckap5l (NCK-associated protein 5-like)
- Tcf7l2 (transcription factor 7 like 2, T cell specific, HMG box)
- Atp2b2 (ATPase, Ca++ transporting, plasma membrane 2)
- Wnt3 (WNT family member 3)
- Lrrtm2 (leucine rich repeat transmembrane neuronal 2)
- Tcf21 (transcription factor 21)
- Klf12 (Kruppel-like transcription factor 12)
- Arhgap11a (Rho GTPase activating protein 11A)
- Sort1 (sortilin 1)
- Plau (plasminogen activator, urokinase)
- Rnf6 (ring finger protein (C3H2C3 type) 6)
- Lzts3 (leucine zipper, putative tumor suppressor family member 3)
- Ints6 (integrator complex subunit 6)
- Zfp518b (zinc finger protein 518B)
- Map1a (microtubule-associated protein 1 A)
- Ppp4r2 (protein phosphatase 4, regulatory subunit 2)
- Strbp (spermatid perinuclear RNA binding protein)
- Tlcd4 (TLC domain containing 4)
- Wnt11 (WNT family member 11)
- Cops7b (COP9 signalosome subunit 7B)
- Fsd1l (fibronectin type III and SPRY domain containing 1-like)
- Akna (AT-hook transcription factor)
- Senp3 (SUMO/sentrin specific peptidase 3)
- Reep5 (receptor accessory protein 5)
- Lin54 (lin-54 DREAM MuvB core complex component)
- Jade1 (jade family PHD finger 1)
- Ikzf5 (IKAROS family zinc finger 5)
